GO term: replication fork arrest
Species: Sus scrofa
Database: Gene Ontology annotations
Description: Any process that stops, prevents, or reduces the frequency, rate or extent of DNA replication by impeding the progress of the DNA replication fork. Replication fork arrest is one of the 'quality control' processes ensuring that DNA-dependent DNA replication occurs correctly. DNA replication fork arrest during DNA-dependent DNA replication is not known to occur outside of cases where a replication error needs to be prevented or corrected.
Identifier: GO:0043111
Synonyms: negative regulation of DNA replication at replication fork barrier; replication fork blocking; replication fork stalling
Parent terms: is a DNA-templated DNA replication maintenance of fidelity; is a negative regulation of DNA-templated DNA replication
Aspect: biological process
Evidence codes: IBA biological aspect of ancestor

Genes annotated directly (2):
- TIMELESS (timeless circadian regulator): involved in, IBA
- TIPIN (TIMELESS interacting protein): involved in, IBA
